NR2E3 (nuclear receptor subfamily 2 group E member 3)
Homo sapiens, ChEA3 tissue library, adipose

Content: genes co-expressed with the factor in samples of this tissue

Co-expressed genes (300):
EVX1, LCT, RP1-37E16.12, SI, LGALS9DP, XX-FW81066F1.2, CHRM1, AP005242.1, RP11-586K12.13, RP5-937E21.8, KCNJ4, ZCCHC12, CTD-2285G11.1, PARP4P3, MRPL35P3, HMGN2P27, RP11-403I13.9, CTXN2, UGT2B17, ANKRD62P1, DPPA2P4, PTP4A1P6, CLVS2, RP11-741G21.1, C3orf85,
GLUD1P2, ALPI, RP11-404P21.9, CA7, OR52H2P, GRM5, RP13-210D15.9, MGAM2, ENPP7P1, SLC39A12, BRINP3, CDH9, CTD-2547E10.6, RP11-84A14.6, RP11-508N22.9, AC004381.8, RP4-614O4.11, RP11-403I13.4, RP11-123K3.4, CPLX3, SPINK7, RP11-343C2.7, RP11-672F9.1, RP11-303G3.6, UBE2L2,
RP11-402G3.3, RP11-330M2.4, AC005779.2, LINC00674, RP11-885B4.2, SCAMP1, RFPL1, TRIM26BP, CTC-295J13.3, SERTM2, DUXAP8, RP11-15B24.3, NUS1P2, RP11-553K23.2, RP11-262H14.11, PFN1P4, PFN1P3, RP11-77K12.5, PGBD4P3, CEP164P1, PPP1R2P1, ENPP7P4, CEACAM20, CTD-2207L17.1, CCDC175,
ANTXRLP1, RP4-533D7.3, GLUD1P6, HNRNPA1P7, KCNK4, ZNF705A, GPR79P, DEFB109B, OR6F1, HCG22, RP11-401E9.3, SIGLEC22P, CKS1BP7, RP11-382B18.5, RPL7P42, AC016582.2, FAM3D, RP11-55J15.2, OR2A4, ENPP7P3, ZNF705EP, MBL3P, RPL23AP51, RP11-686G8.1, CYP4A26P,
SLC17A6, RP11-433C9.3, HSFY2, CALML3, CCDC196, CTD-2666L21.1, FAM25A, CTD-2313N18.7, UPK1A, AGAP13P, RPS10P14, RP11-343C2.9, SMURF2P1, PPP1R2P2, ANKRD18CP, SRP54-AS1, RP3-465N24.5, RP11-613H2.1, TRIM31, SPTLC1P1, CSPG4P5, RP11-213G2.1, CYP4A27P, AC144568.4, RPL23AP11,
YTHDF3, CD99P1, NDP, RP11-1223D19.2, PDE4DIPP4, RP11-392E22.5, RP11-697N18.3, CLCA4, RP11-157L3.6, KRTAP5-2, IFITM4P, LY6D, OR3A3, KCNQ2, CFAP47, RP11-157F24.1, DDN, RP11-407P15.1, GCSHP3, RP11-848G14.2, KCNJ10, APOA4, AC092835.2, INHCAP, RP11-23J9.6,
AF001550.9, SPDYE18, TMEM238L, RP11-1223D19.1, MRPL42P4, PRSS51, KRT18P60, TRGV1, ACSM4, AC000095.12, CATSPERZ, MS4A15, RP11-402G3.5, RP11-6B6.3, RP13-210D15.4, RP11-145E5.5, RP11-425L10.1, RNY4P13, RSU1P2, LRRC7, LA16C-60H5.7, RUNDC3A, RP11-23J9.7, MIPEPP3, GPR61,
RP11-193F5.4, TPTE2P5, RP11-74C1.2, RP11-119D9.4, RP11-474N8.9, VPS11, RAB40AL, OR8T1P, ACMSD, BMS1P7, RPS21P4, TDH, ARSLP1, FSTL5, COX7BP2, RP11-307N16.6, RP11-119J18.1, OR52V1P, BMS1P17, H3P4, RP11-496I2.5, RPL23AP34, UBE2Q2P6, PFN1P6, DASS-23B5.1,
PPP1R2, OR6E1P, BP-2171C21.2, RPSAP41, AC007272.3, CCDC150P1, CCDC192, RNASE7, AC009120.3, UGT2B7, RP11-481L19.3, NBPF5P, AC130709.1, CH17-270A2.2, BMS1P4, SMIM2, CDX1, AP002884.2, RP3-391O22.3, GJA9, LDC1P, DEFB109A, ACSM5P1, ALPP, CTNNA2,
ZP3RP, RP11-113C12.4, DEFB109D, RP1-172N19.1, RP11-795F19.5, RP11-64D22.5, ANOS2P, FAM91A3P, DEFA6, RP11-605P22.1, RP11-403F21.4, AC073135.8, CICP6, STRIP1, RPL23AP53, ANKFN1, RPL23AP64, LYPD8, ST3GAL1P1, RP11-529H20.3, SLC25A24P1, PYY2, LMAN1L, GLYCAM1, TMEM191B,
CCL27, RP11-506K19.1, RP11-166N6.3, EEF1DP2, AC096579.13, PPP1R2P4, RP11-369J21.13, RP11-454P7.3, SERPINA15P, RP11-763B22.3, RP11-403P17.5, RPL13P6, RP11-100G15.12, RP11-505K9.4, CR848007.2, ERLEC1P1, AC129778.2, RP11-96L14.7, FAM238A, HMGN2P38, KRT18P7, LILRA4, RP11-815J4.6, KRT18P12, FAM25BP,
PTCHD3P1, MATN1, LAMP5, CLDN34, PYY, PTMAP4, RP11-248C1.3, OR51K1P, ATE1OSP, AC007389.1, AC073464.7, OR2A42, CYP4F25P, RP11-267J23.4, BMS1P22, GAD1, DMBT1, TMEM247, RFPL2, NUP210P3, TRPC5OS, RNASE2, WASHC2FP, AC025263.3, KHDRBS2
